galactosylxylosylprotein 3-beta-galactosyltransferase activity
Homo sapiens, Gene Ontology annotations

Catalysis of the reaction: 4-beta-D-galactosyl-O-beta-D-xylosylprotein + UDP-galactose = 3-beta-D-galactosyl-4-beta-D-galactosyl-O-beta-D-xylosylprotein + UDP.

Identifier: GO:0047220
Parent terms: is a UDP-galactosyltransferase activity; is a catalytic activity, acting on a glycoprotein
Aspect: molecular function
Evidence codes: EXP inferred from experiment; IBA biological aspect of ancestor; IEA electronic annotation; IMP mutant phenotype; TAS traceable author statement

Genes annotated directly (1):
- B3GALT6 (beta-1,3-galactosyltransferase 6): enables, EXP PMID:11551958; EXP PMID:23664117; IMP PMID:29443383; TAS; 2 more
